# congenital diaphragmatic hernia

Organism: Xenopus tropicalis
Source: Alliance of Genome Resources disease annotations
Evidence codes: IEA electronic annotation

A diaphragm disease characterized by the lack of development of all or part of the diaphragm, which results in an abnormal opening that allows the stomach and intestines to move into the chest cavity and crowd the heart and lungs.

Associated genes (42):
- eln1 (tropoelastin 1): marker via orthology, IEA based on Eln (Rno)
- gata6 (GATA binding protein 6): marker via orthology, IEA based on Gata6 (Rno)
- atp7a (ATPase copper transporting alpha): marker via orthology, IEA based on Atp7a (Rno)
- slit2 (slit guidance ligand 2): marker via orthology, IEA based on Slit2 (Rno)
- htr2a (5-hydroxytryptamine (serotonin) receptor 2A, G protein-coupled): marker via orthology, IEA based on Htr2a (Rno)
- agtr2 (angiotensin II receptor type 2): implicated via orthology, IEA based on Agtr2 (Rno)
- sod2 (superoxide dismutase 2): marker via orthology, IEA based on Sod2 (Rno)
- igfbp5 (insulin like growth factor binding protein 5): marker via orthology, IEA based on Igfbp5 (Rno)
- igf1 (insulin like growth factor 1): marker via orthology, IEA based on Igf1 (Rno)
- ep300 (E1A binding protein p300): marker via orthology, IEA based on Ep300 (Rno)
- aldh1a2 (aldehyde dehydrogenase 1 family member A2): implicated via orthology, IEA based on ALDH1A2 (Hsa)
- ace (angiotensin I converting enzyme): marker via orthology, IEA based on Ace (Rno)
- pls3 (plastin 3): implicated via orthology, IEA based on PLS3 (Hsa), Pls3 (Mmu)
- sox7 (SRY-box 7): implicated via orthology, IEA based on Sox7 (Mmu)
- frem1 (FRAS1 related extracellular matrix 1): marker via orthology, IEA based on Frem1 (Rno) | implicated via orthology, IEA based on FREM1 (Hsa), Frem1 (Mmu)
- zfpm2 (zinc finger protein, FOG family member 2): implicated via orthology, IEA based on ZFPM2 (Hsa), Zfpm2 (Mmu)
- cbl (Cbl proto-oncogene, E3 ubiquitin protein ligase): marker via orthology, IEA based on Cbl (Rno)
- gata4 (GATA binding protein 4): implicated via orthology, IEA based on Gata4 (Mmu)
- ptger1 (prostaglandin E receptor 1): marker via orthology, IEA based on Ptger1 (Rno)
- myrf (myelin regulatory factor): implicated via orthology, IEA based on MYRF (Hsa)
- bmp4 (bone morphogenetic protein 4): marker via orthology, IEA based on Bmp4 (Rno)
- scnn1a (sodium channel, non voltage gated 1 alpha subunit): marker via orthology, IEA based on Scnn1a (Rno)
- sftpa1 (surfactant protein A1): marker via orthology, IEA based on Sftpa1 (Rno)
- tnf (tumor necrosis factor): marker via orthology, IEA based on Tnf (Rno)
- pdgfra (platelet derived growth factor receptor alpha): implicated via orthology, IEA based on Pdgfra (Mmu)
- slc6a4 (solute carrier family 6 (neurotransmitter transporter), member 4): marker via orthology, IEA based on Slc6a4 (Rno)
- ptgir (prostaglandin I2 receptor): marker via orthology, IEA based on Ptgir (Rno)
- ndst1 (N-deacetylase/N-sulfotransferase (heparan glucosaminyl) 1): implicated via orthology, IEA based on Ndst1 (Mmu)
- nr2f2 (nuclear receptor subfamily 2 group F member 2): implicated via orthology, IEA based on Nr2f2 (Mmu)
- sftpa (surfactant, pulmonary-associated protein A): marker via orthology, IEA based on Sftpa1 (Rno)
- nos3 (nitric oxide synthase 3): marker via orthology, IEA based on Nos3 (Rno)
- lrp1 (LDL receptor related protein 1): implicated via orthology, IEA based on Lrp1 (Mmu)
- vegfb (vascular endothelial growth factor B): marker via orthology, IEA based on Vegfa (Rno)
- wt1 (WT1 transcription factor): implicated via orthology, IEA based on Wt1 (Mmu)
- sod1 (superoxide dismutase 1): marker via orthology, IEA based on Sod1 (Rno)
- slit3 (slit guidance ligand 3): implicated via orthology, IEA based on Slit3 (Mmu) | marker via orthology, IEA based on Slit3 (Rno)
- ptgds (prostaglandin D2 synthase): marker via orthology, IEA based on LCN2 (Hsa), Lcn2 (Rno)
- sftpb (surfactant, pulmonary-associated protein B): marker via orthology, IEA based on Sftpb (Rno)
- igf2 (insulin like growth factor 2): marker via orthology, IEA based on Igf2 (Rno)
- scnn1b (sodium channel, non voltage gated 1 beta subunit): marker via orthology, IEA based on Scnn1b (Rno)
- vegfa (vascular endothelial growth factor A): marker via orthology, IEA based on Vegfa (Rno)
- kif7 (kinesin family member 7): implicated via orthology, IEA based on Kif7 (Mmu) | marker via orthology, IEA based on Kif7 (Rno)

Further genes annotated to more specific terms (1):
- lrp2 (LDL receptor related protein 2)

Identifier: DOID:3827
Synonyms: agenesis of hemidiaphragm; Bochdalek hernias; CDH; congenital diaphragmatic defect; congenital diaphragmatic defects; congenital diaphragmatic hernias
Parent terms: is a physical disorder; is a Congenital Abnormalities; is a Diaphragmatic Hernia
Child terms with annotated genes: Donnai-Barrow syndrome (1)
